Gene list: CD4+ T-Cell Death in HIV
Species: Homo sapiens
Database: Enrichr library Elsevier Pathway Collection
Set type: genes taking part in a curated pathway
Resource: http://www.transgene.ru/disease-pathways/

Genes (29):
- BCL10 (BCL10 immune signaling adaptor)
- CARD11 (caspase recruitment domain family member 11)
- CCR5 (C-C motif chemokine receptor 5)
- CD4 (CD4 molecule)
- CXCR4 (C-X-C motif chemokine receptor 4)
- ERVW-1 (endogenous retrovirus group W member 1, envelope)
- FAS (Fas cell surface death receptor)
- FASLG (Fas ligand)
- GRB2 (growth factor receptor bound protein 2)
- JAK1 (Janus kinase 1)
- JAK2 (Janus kinase 2)
- LAT (linker for activation of T cells)
- LCK (LCK proto-oncogene, Src family tyrosine kinase)
- MALT1 (MALT1 paracaspase)
- MAP2K1 (mitogen-activated protein kinase kinase 1)
- MAP2K2 (mitogen-activated protein kinase kinase 2)
- MAP2K7 (mitogen-activated protein kinase kinase 7)
- MAP3K7 (mitogen-activated protein kinase kinase kinase 7)
- MAPK1 (mitogen-activated protein kinase 1)
- MAPK3 (mitogen-activated protein kinase 3)
- MAPK9 (mitogen-activated protein kinase 9)
- NFKBIA (NFKB inhibitor alpha)
- PLCG1 (phospholipase C gamma 1)
- PRKCQ (protein kinase C theta)
- RAF1 (Raf-1 proto-oncogene, serine/threonine kinase)
- SOS1 (SOS Ras/Rac guanine nucleotide exchange factor 1)
- STAT1 (signal transducer and activator of transcription 1)
- TRAF6 (TNF receptor associated factor 6)
- ZAP70 (zeta chain of T cell receptor associated protein kinase 70)
